microRNA set: UUGGUGU
Species: Gallus gallus
Database: miEAA, miRBase Seed family mature

microRNAs (1):
- gga-miR-7440-3p
